protein-arginine N-methyltransferase activity
Candidozyma auris, Gene Ontology annotations

Catalysis of the reaction: S-adenosyl-L-methionine + (protein)-arginine = S-adenosyl-L-homocysteine + (protein)-N-methyl-arginine.

Identifier: GO:0016274
Synonyms: PRMT activity
Parent terms: is a protein methyltransferase activity; is a arginine N-methyltransferase activity
Aspect: molecular function
Evidence codes: IEA electronic annotation

Genes annotated directly (3):
- B9J08_001451: enables, IEA
- B9J08_003116: enables, IEA
- B9J08_002973: enables, IEA
